Gene set: CSTF2
Species: Homo sapiens
Database: Harmonizome dataset NURSA Protein-Protein Interactions
Description: cleavage stimulation factor, 3' pre-RNA, subunit 2, 64kDa. This gene encodes a nuclear protein with an RRM (RNA recognition motif) domain. The protein is a member of the cleavage stimulation factor (CSTF) complex that is involved in the 3' end cleavage and polyadenylation of pre-mRNAs. Specifically, this protein binds GU-rich elements within the 3'-untranslated region of mRNAs. [provided by RefSeq, Jul 2008] (NCBI Entrez Gene Database, 1478)
Link: http://www.ncbi.nlm.nih.gov/gene/1478
Set type: interacting protein
Association: protein-protein associations by co-occurrence of proteins in complexes recovered using IP-MS
Measurement: protein complex by immuno-precipitation followed by mass spectrometry

Genes (5):
CSTF3, CSTF1, CSTF2T, CPSF2, CPSF3
